Organism: Drosophila melanogaster
Source: FlyEnrichr library GO Biological Process 2018
Set type: genes annotated to a Gene Ontology biological process

Genes (30):
Acat1, Acat2, ACOX1, Acox3, Acox57D-d, Acox57D-p, CG17544, CG3699, CG4586, CG4592, CG4594, CG4598, CG4860, CG8778, CG9577, CPT2, CRAT, CROT, Egm, Etf-QO, Hibch, HIPP1, Mcad, Mfe2, Mtpalpha,
Mtpbeta, Seipin, SERCA, wal, yip2

Set: fatty acid beta-oxidation (GO:0006635)
